Organism: Mus musculus
Source: miEAA, GO Annotations indirect mature

microRNAs (8):
mmu-miR-1903, mmu-miR-1953, mmu-miR-1958, mmu-miR-207, mmu-miR-3102-3p, mmu-miR-471-3p, mmu-miR-542-3p, mmu-miR-712-5p

microRNA set: immunoglobulin transcytosis in epithelial cells mediated by polymeric immunoglobulin receptor (GO:0002415)
